ACSM2A
Homo sapiens, miEAA, miRTarBase mature

microRNAs (29):
- hsa-miR-218-2-3p
- hsa-miR-6758-3p
- hsa-miR-3615
- hsa-miR-6818-3p
- hsa-miR-3184-3p
- hsa-miR-6807-5p
- hsa-miR-6895-3p
- hsa-miR-4797-5p
- hsa-miR-7110-3p
- hsa-miR-593-3p
- hsa-miR-18a-3p
- hsa-miR-6817-3p
- hsa-miR-374b-5p
- hsa-miR-6844
- hsa-miR-6847-5p
- hsa-miR-526b-5p
- hsa-miR-8055
- hsa-let-7g-3p
- hsa-miR-5571-5p
- hsa-miR-6888-3p
- hsa-miR-216b-5p
- hsa-miR-3120-5p
- hsa-miR-4742-3p
- hsa-miR-6873-3p
- hsa-miR-4320
- hsa-let-7a-2-3p
- hsa-miR-374a-5p
- hsa-miR-3191-5p
- hsa-miR-6812-3p
